Relations of Homo sapiens MDP1 in curated interaction databases, through Pathway Commons

MDP1 interacts with ACOT7 (BioGRID) [PMID 28675297]; ACTN4 (BioGRID) [PMID 28675297]; ANAPC10 (BioGRID) [PMID 33961781]; BAG3 (BioGRID) [PMID 23824909]; BCAR1 (BioGRID) [PMID 33001583]; BTBD9 (BioGRID) [PMID 33961781]; CARHSP1 (BioGRID) [PMID 35831314]; CARM1 (BioGRID) [PMID 28675297]; CCT5 (BioGRID) [PMID 28675297]; COPG1 (BioGRID) [PMID 28675297]; CPNE3 (BioGRID) [PMID 28675297]; DNM1L (BioGRID) [PMID 28675297]; DPYSL2 (BioGRID) [PMID 28675297]; DPYSL5 (BioGRID) [PMID 28675297]; DSTN (BioGRID) [PMID 22939629]; EEF1B2 (BioGRID) [PMID 28675297]; ELP1 (BioGRID) [PMID 28675297]; ESYT1 (BioGRID) [PMID 28675297]; FKBP15 (BioGRID) [PMID 28675297, 33961781]; FLAD1 (BioGRID) [PMID 28675297]; FLNA (BioGRID) [PMID 28675297]; FLNB (BioGRID) [PMID 28675297]; FLNC (BioGRID) [PMID 28675297]; FXR1 (BioGRID) [PMID 28675297]; FXR2 (BioGRID) [PMID 28675297].
MDP1 interacts with G6PD (BioGRID) [PMID 28675297]; GAPVD1 (BioGRID) [PMID 28675297]; GMPS (BioGRID) [PMID 28675297]; HOOK2 (BioGRID) [PMID 28675297]; IPO5 (BioGRID) [PMID 28675297]; KIF1A (BioGRID) [PMID 28675297]; MAPK1 (BioGRID) [PMID 28675297]; MAPK14 (BioGRID) [PMID 28675297]; NEDD8-MDP1 (BioGRID) [PMID 33961781]; NHLRC2 (BioGRID) [PMID 28675297]; NUCB1 (BioGRID) [PMID 33961781]; PAICS (BioGRID) [PMID 28675297]; PLCG1 (BioGRID) [PMID 28675297]; PLEKHG3 (BioGRID) [PMID 33961781]; PLS3 (BioGRID) [PMID 28675297]; PRKAA1 (BioGRID) [PMID 28675297]; PRKAA2 (BioGRID) [PMID 28675297]; PRKAB1 (BioGRID) [PMID 28675297]; PRMT1 (BioGRID) [PMID 28675297]; RAD50 (BioGRID) [PMID 28675297]; ROCK2 (BioGRID) [PMID 28675297]; SH2D1A (BioGRID) [PMID 33961781]; SNW1 (BioGRID) [PMID 28675297]; TRIM65 (BioGRID) [PMID 28675297]; TYMS (BioGRID) [PMID 28675297].
MDP1 interacts with VCP (BioGRID) [PMID 28675297]; VSIG8 (BioGRID) [PMID 33961781].